Organism: Homo sapiens
Source: Harmonizome dataset GO Biological Process Annotations 2015
Set type: biological process

Genes (417):
ABCA7, ACAP2, ACD, ADRB1, AGT, AHI1, AIP, ANK2, AP3B1, AP3D1, AP3M1, ARF6, ARFRP1, ARL1, ARL6, ATG9A, ATP6V1D, AURKA, AURKB, BANP, BBS1, BBS2, BBS4, BBS9, BCAP29,
BCAP31, BECN1, BICD1, BID, BMP4, BMP7, BUB1B, C2CD3, CALR, CBLB, CDC50A, CDK1, CENPA, CEP250, CEP68, CEP83, CFL1, CHAMP1, CHCHD4, CHMP4A, CHMP4B, CNEP1R1, CNGB1, CNTLN, COG3,
COG7, COL1A1, CRIPT, CROCC, CSRP3, CTDNEP1, DAG1, DDOST, DIAPH1, DNAJA1, DNAJC19, DNLZ, DNM1L, DRD1, DVL1, EGF, ESCO2, EZH2, F2R, FBXO7, FGF9, FIS1, FYB1, GBF1, GCC1,
GCC2, GDAP1, GFER, GFY, GOLGA1, GOLGA4, GOSR2, GRPEL1, GRPEL2, GSK3B, HASPIN, HDGFL1, HES1, HGS, HHEX, HIKESHI, HOOK3, HSP90AA1, HSPA4, HSPA9, HTR2A, HTT, IFT122, IFT140, IFT20,
ING1, INTS13, IPO11, IPO13, IPO5, IPO7, IPO9, IRS1, JAK2, JAK3, JUN, KLHL21, KNL1, KPNA1, KPNA2, KPNA3, KPNA4, KPNA5, KPNA6, KPNA7, KPNB1, LACRT, LAMTOR4, LAMTOR5, LMNA,
LONP2, LRRK2, MACF1, MAPK1, MAPK9, MAPRE1, MARCHF5, MCM3AP, MDM2, MFF, MFN2, MGARP, MICALL1, MID1, MID2, MSX1, MTBP, MTCH2, MTERF4, MTX1, MTX2, MTX3, NAGPA, NCKIPSD, NDUFA13,
NEDD4, NOP58, NRP1, NUP155, NUP214, NUP93, OBSCN, OBSL1, OPTN, OSBPL8, PACS1, PACSIN2, PAF1, PAM16, PAQR3, PARP3, PAX6, PCM1, PDE2A, PDIA3, PES1, PEX1, PEX10, PEX12, PEX14,
PEX16, PEX19, PEX2, PEX26, PEX3, PEX5, PEX5L, PEX6, PEX7, PHIP, PIK3R1, PIK3R4, PIKFYVE, PLK1, PLRG1, PML, PMPCA, PMPCB, PPP1R10, PPP1R15A, PPP3CA, PRICKLE1, PRKN, PTTG1IP, PYGO1,
RAB33B, RAB35, RAB6A, RAB7A, RAB8B, RAD21, RAN, RANBP17, RANBP2, RB1, RCC2, RERE, RGPD1, RGPD2, RGPD3, RGPD4, RGPD8, RPAIN, RPL10, RPL10A, RPL11, RPL12, RPL13, RPL13A, RPL14,
RPL15, RPL18, RPL18A, RPL19, RPL21, RPL22, RPL23, RPL23A, RPL24, RPL26, RPL26L1, RPL27, RPL27A, RPL28, RPL29, RPL3, RPL30, RPL31, RPL32, RPL34, RPL35, RPL35A, RPL36, RPL36A, RPL37,
RPL37A, RPL38, RPL39, RPL3L, RPL4, RPL41, RPL5, RPL6, RPL7, RPL7A, RPL8, RPL9, RPLP0, RPLP1, RPLP2, RPN1, RPN2, RPS10, RPS11, RPS12, RPS13, RPS14, RPS15, RPS15A, RPS16,
RPS17, RPS18, RPS19, RPS2, RPS20, RPS21, RPS23, RPS24, RPS25, RPS27, RPS27A, RPS28, RPS29, RPS3, RPS3A, RPS4X, RPS4Y1, RPS5, RPS6, RPS7, RPS8, RPS9, RPSA, SAMM50, SCARB2,
SEC11A, SEC11C, SEC16B, SEC61A1, SEC61B, SEC61G, SEC62, SEC63, SH3BP4, SHH, SIX1, SIX2, SIX4, SLC25A6, SMO, SNF8, SNUPN, SNX10, SNX16, SORL1, SPATA7, SPCS1, SPCS2, SPCS3, SPDL1,
SPO11, SPRN, SPTBN1, SRP14, SRP19, SRP54, SRP68, SRP72, SRP9, SRPRA, SRPRB, SSR1, SSR2, SSR3, SSR4, STAT3, STIL, SUMO1, SUMO3, SYK, SYNE2, SYS1, TBC1D32, TCF7L2, TERF2,
TERF2IP, TEX15, TGFB1, TGFB2, TGFB3, TIMM10, TIMM10B, TIMM13, TIMM17A, TIMM17B, TIMM21, TIMM22, TIMM23, TIMM44, TIMM50, TIMM8A, TIMM8B, TIMM9, TINF2, TMCO6, TNKS, TNKS2, TNPO3, TOB1, TOLLIP,
TOMM20, TOMM22, TOMM34, TOMM40, TOMM5, TOMM6, TOMM7, TOMM70, TOPORS, TOR1A, TOR1AIP1, TOR1AIP2, TPR, TRAM1, TRAPPC8, TRIP11, TRNT1, TRPS1, TSC2, TSPO, TTC21B, TUB, TXNIP, UBA52, UBAC2,
VAPA, VPS13A, VPS13C, VPS13D, VPS25, VPS28, VPS41, VTI1A, VTI1B, WAPL, XPO1, YWHAZ, ZBTB16, ZFAND6, ZFYVE16, ZFYVE9, ZW10

Gene list: protein localization to organelle
A process in which a protein is transported to, or maintained in, a location within an organelle. (Gene Ontology, GO_0033365)
Link: http://amigo.geneontology.org/amigo/term/GO:0033365
